helicase activity (GO:0004386)
Caenorhabditis elegans, WormEnrichr library GO Molecular Function AutoRIF

Set type: genes linked to the term through PubMed papers that mention both

Genes (27):
- him-18 (SAP domain-containing protein)
- laf-1 (ATP-dependent RNA helicase laf-1)
- somi-1 (Zinc finger protein somi-1)
- atl-1 (Serine/threonine-protein kinase ATR;non-specific serine/threonine protein kinase)
- fem-3 (Sex-determination protein fem-3)
- mog-1 (putative pre-mRNA-splicing factor ATP-dependent RNA helicase mog-1)
- ceh-32 (Homeobox protein ceh-32)
- lin-3 (EGF-like domain-containing protein;Protein lin-3)
- let-60 (Ras protein let-60)
- pyr-1 (Glutamine-dependent carbamoyl-phosphate synthase)
- cku-70 (Ku domain-containing protein)
- lin-28 (Protein lin-28)
- ekl-1 (Tudor domain-containing protein)
- him-6 (RecQ-like DNA helicase blm-1)
- daf-2 (Insulin-like receptor subunit beta;Protein kinase domain-containing protein;receptor protein-tyrosine kinase)
- drh-3 (Helicase ATP-binding domain-containing protein)
- cgh-1 (ATP-dependent RNA helicase cgh-1)
- dhcr-24 (Delta(24)-sterol reductase;Delta(24)-sterol reductase homolog dhcr-24)
- gmn-1 (Geminin homolog)
- ego-1 (RNA-directed RNA polymerase)
- let-765 (Protein strawberry notch homolog)
- wrn-1 (ATP-dependent helicase wrn-1)
- rcq-5 (ATP-dependent DNA helicase)
- lin-14 (Protein lin-14)
- daf-16 (Forkhead box protein O)
- drh-1 (Helicase ATP-binding domain-containing protein;RNA helicase)
- chk-1 (Serine/threonine-protein kinase chk-1)
